# negative regulation of renin secretion into blood stream (GO:1900134)

Organism: Mus musculus
Source: miEAA, GO Annotations indirect mature

microRNAs (8):
- mmu-miR-1971
- mmu-miR-223-3p
- mmu-miR-5127
- mmu-miR-362-5p
- mmu-miR-150-5p
- mmu-miR-3110-5p
- mmu-miR-1981-5p
- mmu-miR-5125
